Organism: Homo sapiens
Source: Harmonizome dataset HMDB Metabolites of Enzymes
Set type: metabolite
Association: protein-metabolite associations by manual literature curation
Measurement: association by literature curation

Genes (34):
- APOA4 (apolipoprotein A4)
- APOA1 (apolipoprotein A1)
- PNLIPRP2 (pancreatic lipase related protein 2 (gene/pseudogene))
- PNLIPRP1 (pancreatic lipase related protein 1)
- CD36 (CD36 molecule (CD36 blood group))
- CPT1A (carnitine palmitoyltransferase 1A)
- LIPG (lipase G, endothelial type)
- CES1 (carboxylesterase 1)
- PNLIP (pancreatic lipase)
- MOGAT1 (monoacylglycerol O-acyltransferase 1)
- PNPLA3 (patatin like domain 3, 1-acylglycerol-3-phosphate O-acyltransferase)
- LPL (lipoprotein lipase)
- PNPLA4 (patatin like domain 4, phospholipase and triacylglycerol lipase)
- LIPC (lipase C, hepatic type)
- DGAT1 (diacylglycerol O-acyltransferase 1)
- SLC27A1 (solute carrier family 27 member 1)
- APOC3 (apolipoprotein C3)
- PLB1 (phospholipase B1)
- APOA5 (apolipoprotein A5)
- MOGAT2 (monoacylglycerol O-acyltransferase 2)
- CPT2 (carnitine palmitoyltransferase 2)
- APOB (apolipoprotein B)
- LIPA (lipase A, lysosomal acid type)
- MGLL (monoglyceride lipase)
- APOE (apolipoprotein E)
- MOGAT3 (monoacylglycerol O-acyltransferase 3)
- LIPF (lipase F, gastric type)
- DGAT2 (diacylglycerol O-acyltransferase 2)
- CEL (carboxyl ester lipase)
- MTTP (microsomal triglyceride transfer protein)
- CPT1B (carnitine palmitoyltransferase 1B)
- LIPE (lipase E, hormone sensitive type)
- P4HB (prolyl 4-hydroxylase subunit beta)
- CETP (cholesteryl ester transfer protein)

Gene set: TG(20:3n6/20:4(5Z,8Z,11Z,14Z)/22:5(7Z,10Z,13Z,16Z,19Z))
Link: http://www.hmdb.ca/metabolites/HMDB53890
